COL14A1 (Homo sapiens): relations recorded in curated interaction databases

COL14A1 interacts with ADIPOQ (BioGRID) [PMID 33961781]; ANPEP (BioGRID) [PMID 34709727]; APP (BioGRID) [PMID 21832049]; C1QC (BioGRID) [PMID 33961781]; C1QL4 (IntAct/BioGRID) [PMID 28514442, 33961781]; C1QTNF1 (BioGRID) [PMID 33961781]; C1QTNF2 (IntAct/BioGRID) [PMID 26186194, 28514442, 33961781]; C1QTNF7 (BioGRID) [PMID 33961781]; C1QTNF9 (IntAct/BioGRID) [PMID 26186194, 28514442, 33961781]; C1QTNF9B (BioGRID) [PMID 33961781]; CD44 (BioGRID/HPRD) [PMID 8986622]; CD81 (IntAct) [PMID 26212323]; CNPY3 (IntAct/BioGRID) [PMID 26186194, 28514442, 33961781]; COL20A1 (IntAct/BioGRID) [PMID 28514442]; COL21A1 (BioGRID) [PMID 33961781]; COL8A2 (BioGRID) [PMID 26186194, 28514442, 33961781]; CSF3 (BioGRID) [PMID 33961781]; CTSB (BioGRID) [PMID 34709727]; CTSS (BioGRID) [PMID 34709727]; DCN (BioGRID/HPRD) [PMID 9252349]; DDX39A (BioGRID) [PMID 32393512]; DEFA1 (IntAct/BioGRID) [PMID 28514442, 33961781]; DEFA1B (IntAct/BioGRID) [PMID 28514442, 33961781]; DNAJB11 (BioGRID) [PMID 33957083]; DPP4 (BioGRID) [PMID 34709727].
COL14A1 interacts with EDDM3A (BioGRID) [PMID 33961781]; ENO1 (IntAct/BioGRID) [PMID 23414517]; FBXO2 (BioGRID) [PMID 33961781]; FCN3 (BioGRID) [PMID 33961781]; FGL1 (IntAct/BioGRID) [PMID 26186194, 28514442, 33961781]; FSTL1 (BioGRID) [PMID 33961781]; GCNT2 (IntAct/BioGRID) [PMID 26186194, 28514442, 33961781]; GIP (IntAct/BioGRID) [PMID 28514442, 33961781]; HDAC2 (IntAct/BioGRID) [PMID 30021884]; HDLBP (BioGRID) [PMID 36244648]; HLA-DQB2 (IntAct/BioGRID) [PMID 26186194, 28514442]; IL12A (IntAct/BioGRID) [PMID 28514442, 33961781]; IL15 (BioGRID) [PMID 33961781]; IL31 (BioGRID) [PMID 33961781]; ILVBL (IntAct/BioGRID) [PMID 30021884]; INS (BioGRID) [PMID 33961781]; INSL5 (IntAct/BioGRID) [PMID 28514442]; LAIR2 (BioGRID) [PMID 33961781]; LCN9 (BioGRID) [PMID 33961781]; LLCFC1 (BioGRID) [PMID 33961781]; LRRC59 (BioGRID) [PMID 34079125]; LY86 (BioGRID) [PMID 33961781]; LYZL2 (IntAct/BioGRID) [PMID 28514442, 33961781]; METTL14 (IntAct/BioGRID) [PMID 29507755]; METTL3 (IntAct/BioGRID) [PMID 29507755].
COL14A1 interacts with MMP2 (IntAct/BioGRID) [PMID 28514442, 33961781]; MMP9 (IntAct/BioGRID) [PMID 28514442, 33961781]; NAGA (BioGRID) [PMID 33961781]; NECTIN3 (IntAct/BioGRID) [PMID 26186194, 28514442]; NMS (BioGRID) [PMID 33961781]; OGN (BioGRID) [PMID 26186194]; OS9 (IntAct/BioGRID) [PMID 28514442, 33961781]; P4HA1 (BioGRID) [PMID 33961781]; P4HA2 (BioGRID) [PMID 33961781]; PDGFA (BioGRID) [PMID 33961781]; PDIA4 (BioGRID) [PMID 34079125]; PLD4 (BioGRID) [PMID 35007762]; PLOD1 (IntAct/BioGRID) [PMID 28514442, 33961781]; PRDX2 (IntAct/BioGRID) [PMID 27173435]; PRELP (IntAct/BioGRID) [PMID 26186194, 28514442, 33961781]; PSG1 (IntAct/BioGRID) [PMID 28514442, 33961781]; RAD23A (BioGRID) [PMID 19292762]; RAF1 (BioGRID) [PMID 36244648]; RLN1 (BioGRID) [PMID 33961781]; RLN2 (BioGRID) [PMID 33961781]; RNASE13 (IntAct/BioGRID) [PMID 26186194, 28514442, 33961781]; SCGB1C1 (BioGRID) [PMID 33961781]; SCGB1D2 (IntAct/BioGRID) [PMID 28514442, 33961781]; SCGB2A1 (BioGRID) [PMID 33961781]; SCGB2A2 (IntAct/BioGRID) [PMID 28514442].
COL14A1 interacts with SCGB3A1 (BioGRID) [PMID 33961781]; SEC61B (BioGRID) [PMID 34079125]; SFTPA2 (BioGRID) [PMID 33961781]; SIL1 (IntAct/BioGRID) [PMID 28514442, 33961781]; SPOCK2 (BioGRID) [PMID 33961781]; STC2 (BioGRID) [PMID 33961781]; SYCN (BioGRID) [PMID 33961781]; SYNE3 (BioGRID) [PMID 34079125]; TIMP4 (BioGRID) [PMID 33961781]; TMEM25 (BioGRID) [PMID 26186194]; TRIM67 (BioGRID) [PMID 36215168]; WTAP (IntAct/BioGRID) [PMID 29507755].